GO term: renal protein absorption
Species: Mus musculus
Database: Gene Ontology annotations
Description: A renal system process in which proteins are taken up from the collecting ducts, glomerulus and proximal and distal loops of the nephron. In non-mammalian species, absorption may occur in related structures (e.g. protein absorption is observed in nephrocytes in Drosophila, see PMID:23264686).
Identifier: GO:0097017
Parent terms: is a renal absorption
Child terms with annotated genes: renal albumin absorption (5)
Aspect: biological process
Evidence codes: IBA biological aspect of ancestor; IDA direct assay; IEA electronic annotation; IMP mutant phenotype; ISO sequence orthology

Genes annotated directly (5):
- Fabp1 (fatty acid binding protein 1, liver): acts upstream of or within, IDA (occurs in proximal straight tubule) PMID:34370295
- Amn (amnionless): acts upstream of or within, IMP PMID:15342463 | involved in, IBA
- Gsn (gelsolin): involved in, IEA; ISO
- Dab2 (disabled 2, mitogen-responsive phosphoprotein): acts upstream of or within, IMP PMID:11927540
- Kirrel1 (kirre like nephrin family adhesion molecule 1): acts upstream of or within, IMP PMID:11416156

Further genes annotated to more specific terms (5):
Cd2ap, Comt, Ctns, Rhpn1, Ednra
